Organism: Mus musculus
Source: miEAA, GO Annotations indirect mature

microRNAs (12):
mmu-miR-26a-5p, mmu-miR-340-5p, mmu-miR-425-5p, mmu-miR-9-5p, mmu-miR-149-5p, mmu-let-7b-5p, mmu-miR-7b-5p, mmu-miR-324-3p, mmu-miR-223-3p, mmu-miR-136-5p, mmu-miR-30e-5p, mmu-miR-758-3p

microRNA set: perisynaptic space (GO:0099544)
